Organism: Homo sapiens
Source: TargetScan Human 7.2
Method: predicted from conserved seed matches in 3' UTRs; 8mer sites are usually the strongest, then 7mer-m8 and 7mer-A1

Predicted targets whose best site is 7mer-a1 (53):
- MYH9 (myosin heavy chain 9)
- IL1RAPL1 (interleukin 1 receptor accessory protein like 1)
- MATR3 (matrin 3)
- ZNF710 (zinc finger protein 710)
- ACSL6 (acyl-CoA synthetase long chain family member 6)
- MAPK4 (mitogen-activated protein kinase 4)
- ZHX1 (zinc fingers and homeoboxes 1)
- EXTL1 (exostosin like glycosyltransferase 1)
- SULF2 (sulfatase 2)
- SORCS1 (sortilin related VPS10 domain containing receptor 1)
- BMP2K (BMP2 inducible kinase)
- CHIC2 (cysteine rich hydrophobic domain 2)
- THRA (thyroid hormone receptor alpha)
- RAP1B (RAP1B, member of RAS oncogene family)
- SP4 (Sp4 transcription factor)
- AFTPH (aftiphilin)
- ACTR1A (actin related protein 1A)
- KDM5A (lysine demethylase 5A)
- MAGI2 (membrane associated guanylate kinase, WW and PDZ domain containing 2)
- CTTNBP2 (cortactin binding protein 2)
- B4GAT1 (beta-1,4-glucuronyltransferase 1)
- JMJD7-PLA2G4B (JMJD7-PLA2G4B readthrough)
- IMPG1 (interphotoreceptor matrix proteoglycan 1)
- TMEM98 (transmembrane protein 98)
- SLC71A1 (solute carrier family 71 member 1)
- DYNC1LI2 (dynein cytoplasmic 1 light intermediate chain 2)
- MECOM (MDS1 and EVI1 complex locus)
- MIER3 (MIER family member 3)
- PGAP3 (post-GPI attachment to proteins phospholipase 3)
- PHF6 (PHD finger protein 6)
- MNS1 (meiosis specific nuclear structural 1)
- PURB (purine rich element binding protein B)
- RC3H1 (ring finger and CCCH-type domains 1)
- YWHAG (tyrosine 3-monooxygenase/tryptophan 5-monooxygenase activation protein gamma)
- SHF (Src homology 2 domain containing F)
- CDK17 (cyclin dependent kinase 17)
- CDK8 (cyclin dependent kinase 8)
- TENT5A (terminal nucleotidyltransferase 5A)
- LRRC75A (leucine rich repeat containing 75A)
- ARL15 (ARF like GTPase 15)
- RIC1 (RIC1 partner of RAB6A GEF complex)
- CTSV (cathepsin V)
- SUSD6 (sushi domain containing 6)
- PRRG1 (proline rich and Gla domain 1)
- AQP4 (aquaporin 4)
- DNAJB4 (DnaJ heat shock protein family (Hsp40) member B4)
- TMEM168 (transmembrane protein 168)
- GLIPR1 (GLI pathogenesis related 1)
- PTBP3 (polypyrimidine tract binding protein 3)
- SBF1 (SET binding factor 1)
- PARD6B (par-6 family cell polarity regulator beta)
- C6orf47 (chromosome 6 open reading frame 47)
- LHX9 (LIM homeobox 9)

Predicted targets whose best site is 7mer-m8 (258):
EIF4G2, MID2, ADAM9, RALGPS1, WNT1, SLF2, DGKH, EPB41L2, TULP4, SLC2A1, OSTM1, TBC1D22B, SLC29A4, FADS1, TAF9B, SPRY1, CERCAM, PEDS1-UBE2V1, KLK10, KCND3, PROX2, CCDC85C, AKIRIN2, RBM39, SPRED1,
EAF1, ERBB4, MED28, SULF1, PPARGC1A, SYS1, ANKRD52, CAMK2N1, FBN2, CALU, CCNYL1, GPRIN3, MFHAS1, MIPOL1, TMEM123, PPP1R9A, UBE2V1, UBR5, GLI3, PANK3, GLRX5, SNX12, PABPC1L2A, SH3D19, ENTPD5,
TFCP2, FKBP4, MLIP, NFAT5, FBN1, AKAP2, ZNF639, CEMIP, TIMM23, EHD4, CEP63, IFFO2, MOB3A, NCS1, TMEM218, PTP4A3, AP2B1, LSM14B, CRTC3, RALGPS2, ATOSA, FRAS1, CDH11, RFX7, TNN,
FNDC5, BAG2, STRADB, HNRNPH3, IGF1R, ERLEC1, ATF6, FEN1, FES, GNG12, NECTIN3, ZNF652, IKZF3, SLC41A2, PPP1R12A, CREB3L1, RIC8B, RAB10, FLJ00104, MYCBP2, DNAH10OS, NFYA, CELF1, PALM2AKAP2, NDST1,
BCL9, GIT1, PIN1, SMCR8, FXR1, FECH, STOX2, WDR37, DPYSL2, BMP2, PDE7A, CACNA1C, CADM3, SMAD2, SLC68A1, SEC22C, BIRC6, PRR14L, TSPAN17, OGT, MYO10, ADCY6, GLUL, PAK4, PHACTR2,
YES1, LHFPL2, SHROOM3, SENP5, DCUN1D3, TOP2B, ANKIB1, FOXP2, ERBIN, PEDS1, FBXL4, NAALADL2, AMER1, SLC39A9, HSPA13, GPR107, LDLR, HSPA4L, ABCA1, IPPK, SERPINC1, PITX2, FYCO1, GALNT16, TRIO,
SMURF1, TSC22D2, SOX4, SBNO1, PDGFRA, FOXN2, OSBPL6, GPR85, POGK, DNM3, SOCS7, TTK, FLRT2, WEE1, NAA20, BAZ2B, CELF2, HDAC4, TPCN1, RPS6KA6, SIAH1, USP6NL, WBP1L, HMBOX1, POLR3H,
TBC1D12, DENND2B, MGAT1, HS2ST1, ZDHHC20, SLC38A2, TMOD2, LMNB1, UBE2I, PBRM1, RAD1, PAX5, NT5C1A, S1PR1, NDRG3, LHX2, SLMAP, RPS6KA3, PLEKHG3, ROR1, PRPF38A, HEG1, BCL2L2, TPGS2, KIAA0753,
SCRN1, PPP1CC, LRAT, ZNF74, SAP30, ATP11A, CHRM3, PGP, METTL8, ATG14, TJP1, SATB2, PLOD1, NCOA1, PAX9, TTYH2, TRMT61B, TP53INP1, SNX27, TRIM44, MOB1B, DAG1, RAB11A, CDYL, ZBTB10,
NCKAP1, APPBP2, CYTH2, IGSF3, STRN, UBE2J1, C20orf144, BICC1, TMEM120B, SLC30A5, CALCOCO2, SLC6A6, UST, MPP2, PXMP4, KDM7A, CTCF, SPRY4, SMARCC2, PABPC1L2B, JAG1, PFN2, CLSTN2, CLIC2, PLD2,
NUFIP2, TEAD1, CREB1, HAND2, ZC3HAV1, POMGNT1, STC2, RAP2B

Predicted targets whose best site is 8mer (123):
ENSG00000267618, GUCD1, NCSTN, AARS1, FBXO45, CUL3, MARK1, KLF6, ADGRL2, SLC44A2, WNK4, SNX2, PPTC7, ANO6, FCHO2, NFE2L2, PSRC1, KLHL5, PAFAH1B2, NUMBL, TTYH3, EGR2, ARHGAP19, AMER2, ELAVL2,
NOG, VCPIP1, WASF1, C1R, ABRAXAS2, ZNF827, RAN, MAPK1, KBTBD2, NIPA1, TLR4, CAPN1, RGMB, KAT2B, NLK, TSPAN12, HMGN5, LRP4, ZBTB7A, CORO2A, RNF169, PAX6, GPD1L, RABIF, NPL,
OTULINL, AL354861.3, RFFL, ZBTB20, DOK4, ADAMTS5, ANKRD12, FGF9, LMAN1, VEZF1, SLAIN1, ZNF800, MMD, MED13, HDGFL3, TSSK2, SMOC2, RALA, LANCL3, UBXN7, SRCAP, IGFBP5, MTSS1, STK3, NUCKS1,
PSMF1, LAMP2, RLIM, AC026703.1, KATNBL1, AC011897.1, TMEM50A, DPP10, WDFY3, BACH1, MICAL3, MSMP, SNTB2, RAD54L2, LAMC1, IPO7, NPR3, ZBTB41, DTNA, ERC2, BCL2L1, WNT9A, CAND1, TGFBR1, GPR161,
LCOR, TMEM260, RNF19A, TM7SF3, HEY1, SEL1L, LYSMD3, KLF9, FUT1, HDAC7, ADAM10, SEPTIN2, EIF2AK2, EEIG1, YOD1, ANKFY1, VEGFA, REST, RASSF2, TMEM115, KIF1B, MINPP1, CISD1

microRNA family: miR-140-5p
